Organism: Rattus norvegicus
Source: TISSUES (Jensen lab), knowledge channel; confidence from 1 to 5
Aspect: BrendaTissueOBO

Genes annotated directly (1):
- Ptk2b (protein tyrosine kinase 2 beta): confidence 4, UniProtKB-RC

Term: liver epithelial cell line
Identifier: BTO:0002931
Parent terms: is a liver cell line
